Transcription factor: ZBTB39 (zinc finger and BTB domain containing 39)
Species: Homo sapiens
Database: ChEA3 tissue library, circulatory
Content: genes co-expressed with the factor in samples of this tissue

Co-expressed genes (300):
ZNF48, TGFBRAP1, CCDC88C, TRIM68, NOTCH1, S1PR1, SNN, TRIM5, REPIN1, FGD5, USP22, MEX3A, ZNF496, ZCCHC3, GIT1, BRPF1, TIE1, CHD4, SHROOM2, ZSCAN16, FBLIM1, NFRKB, THSD1, IP6K1, TRAF7,
EPHB4, GATA2, TOP3B, ZNF618, SLC45A3, MAML3, BEND7, ZNF521, PRKCH, WSCD1, MYRIP, CDH5, RNF40, RGS12, TAOK2, IGF2BP1, INTS15, BCL6B, ZMYND8, SH2B3, ZBTB40, HOXD3, ZNF74, TAL1, CARD10,
LYL1, MID2, LUZP1, DEAF1, PRKD2, TBC1D30, SHE, CCNJL, EGFL7, KIF26A, HOXA11, INTS5, RGL2, LATS2, EPHA2, RAPGEF1, TAMALIN, COL18A1, KDM3B, MAP3K11, ARRB1, WWC3, PRDM4, EHD4, EPHB2,
HHEX, KLHL4, DHX30, EIF4H, SLC35F2, FAM124B, NOS3, PPM1F, ZCCHC18, RASIP1, ADAM15, MMRN2, MDFI, JAG2, ZNF792, GTF3C4, NINL, HOXD4, BCR, DAB2IP, ALDH1A2, NAIF1, PRKAR1B, HOXA5, PRICKLE1,
PLCG1, ESAM, HOXD8, CRAMP1, CCNJ, ZNF282, OSBP2, HOXA9, PPP1R16B, ERG, LSG1, MAP3K3, F11R, CDK5R1, PATZ1, SOX7, BMP6, YTHDF2, ELF4, FLI1, HOXA10, UBN1, CTNNA1, TGIF2, ORAI1,
INPP5D, FBXL19, PURG, PECAM1, RGS3, HOXA2, FAM43A, RFLNB, TSPYL3, CSNK2A2, EEF2, SIPA1, DOCK4, PIK3C2B, PKN1, HIP1R, PARVB, SCARF1, KIAA1671, PRKCE, AC009336.19, RPUSD4, L3MBTL2, TSC2, PREX1,
SH3TC1, RP11-544M22.13, EDC4, TMC7, ACVRL1, HOXA6, TRIM47, FRAT2, MERTK, RBM15B, NFATC1, VPS11, CLEC14A, ZNF512B, LRRC8A, ATRIP, CDYL2, PROCR, EFNB2, CD93, CALCRL, TNFRSF10A, ALKBH1, RAB3D, RASA3,
NHSL2, JADE3, TSPAN18, FLII, INPP1, PLXNA2, CRACDL, ETNK2, NXN, BMX, SOX4, NONO, SMCR8, DGCR8, CDC42BPB, RRP1B, CASP6, FAM78A, DDB2, MTA1, ATXN1L, RTL10, THEM6, GID8, ARVCF,
DOCK6, NOA1, GATA3, TLE2, SEC14L1, GFOD2, GALE, CCM2L, VPS51, ABCA3, BCAR1, ARHGAP31, ZXDA, NR3C2, ZBTB49, GNAI2, DCAF12L1, EIF2B5, BAG6, FRMD4B, SHROOM4, CERK, SPNS2, WRNIP1, NRROS,
SNCA, TLE3, AC255361.1, ZNF702P, ZNF205, GMPR, CTCF, STRN4, ECSCR, C1orf226, LAP3, ARAP3, HLA-E, STX3, KLHL13, ARMCX5, PWWP2B, NOP14, SPRING1, DGKZ, FLNB, HIP1, MECOM, VPS72, NYNRIN,
HIC2, PIAS4, AHCYL2, JCAD, HOXA4, CASP7, VWF, HOXA7, FAM107B, TMCC3, CAMSAP1, BBC3, ATXN7L3B, HSPG2, TVP23C-CDRT4, TEK, HOXD9, UBE2Q1, ATXN7L3, TIGD5, DCHS1, SPTBN2, ZSCAN2, SLC35E4, SLC44A4,
ARHGEF28, TNFRSF10B, SETDB1, RNF216, AEN, ZSWIM3, N4BP3, CAVIN2, PARP12, LAMB1, BFSP1, EFTUD2, ADAMTS18, HTRA2, INKA1, FAM53C, C1orf115, NBEAL2, TCF3, EPHA4, RFX5, DNM2, PRCP, PLAGL2, USF1
